Set: GOBP_POSITIVE_REGULATION_OF_FOCAL_ADHESION_DISASSEMBLY
Species: Homo sapiens
Database: MSigDB 2026.2.Hs, GO biological process
Description: positive regulation of focal adhesion disassembly
Exact source: GO:0120183

Members (8):
- ARF6 (ARF GTPase 6)
- DUSP3 (dual specificity phosphatase 3)
- IQSEC1 (IQ motif and Sec7 domain ArfGEF 1)
- MAP4K4 (mitogen-activated protein kinase kinase kinase kinase 4)
- MAPRE2 (microtubule associated protein RP/EB family member 2)
- PAK4 (p21 (RAC1) activated kinase 4)
- PIK3R1 (phosphoinositide-3-kinase regulatory subunit 1)
- RHOU (ras homolog family member U)
